chondrocyte proliferation (GO:0035988)
Danio rerio, FishEnrichr library GO Biological Process GeneRIF Predicted zscore

Set type: genes predicted for the term from their co-expression with genes already linked to it

Genes (78):
- foxc1b (forkhead box C1b)
- alcamb (activated leukocyte cell adhesion molecule b)
- gli2a (GLI family zinc finger 2a)
- amotl2a (angiomotin like 2a)
- yap1 (Yes1 associated transcriptional regulator)
- fzd2 (frizzled class receptor 2)
- plod1a (procollagen-lysine, 2-oxoglutarate 5-dioxygenase 1a)
- ryk (receptor like tyrosine kinase)
- hapln1a (hyaluronan and proteoglycan link protein 1a)
- dvl2 (dishevelled segment polarity protein 2)
- pard6gb (par-6 family cell polarity regulator gamma b)
- cad (carbamoyl-phosphate synthetase 2, aspartate transcarbamylase, and dihydroorotase)
- efnb2b (ephrin B2b)
- pcna (proliferating cell nuclear antigen)
- ephb4b (eph receptor B4b)
- smarca4a (SWI/SNF related BAF chromatin remodeling complex subunit ATPase 4a)
- foxc1a (forkhead box C1a)
- hmcn2 (hemicentin 2)
- fgf3 (fibroblast growth factor 3)
- vclb (vinculin b)
- fermt2 (FERM domain containing kindlin 2)
- slit3 (slit homolog 3 (Drosophila))
- ephb4a (eph receptor B4a)
- cdh2 (cadherin 2, type 1, N-cadherin (neuronal))
- dlx2a (distal-less homeobox 2a)
- id1 (inhibitor of DNA binding 1, HLH protein)
- gpc4 (glypican 4)
- cdon (cell adhesion associated, oncogene regulated)
- pcdh18b (protocadherin 18b)
- col2a1b (collagen, type II, alpha 1b)
- gli2b (GLI family zinc finger 2b)
- prpf8 (pre-mRNA processing factor 8)
- mmp14a (matrix metallopeptidase 14a (membrane-inserted))
- sae1 (SUMO1 activating enzyme subunit 1)
- sfrp1a (secreted frizzled-related protein 1a)
- pdgfra (platelet-derived growth factor receptor, alpha polypeptide)
- cemip2 (cell migration inducing hyaluronidase 2)
- frem1b (Fras1 related extracellular matrix 1b)
- lamb1a (laminin subunit beta 1a)
- col18a1a (collagen type XVIII alpha 1 chain a)
- nog1 (noggin 1)
- vangl2 (VANGL planar cell polarity protein 2)
- ajuba (ajuba LIM protein)
- fgfr2 (fibroblast growth factor receptor 2)
- fbn3 (fibrillin 3)
- fbl (fibrillarin rRNA 2'-O-methyltransferase)
- ybx1 (Y box binding protein 1)
- igf2bp1 (insulin like growth factor 2 mRNA binding protein 1)
- krt8 (keratin 8)
- wnt5b (wingless-type MMTV integration site family, member 5b)
- gli1 (GLI family zinc finger 1)
- pes1 (pescadillo ribosomal biogenesis factor 1)
- plxnb2a.1 (plexin b2a, tandem duplicate 1)
- selenon (selenoprotein N)
- fgfr1a (fibroblast growth factor receptor 1a)
- hes1 (hes family bHLH transcription factor 1)
- ror2 (receptor tyrosine kinase-like orphan receptor 2)
- sfrp5 (secreted frizzled-related protein 5)
- smo (smoothened, frizzled class receptor)
- dld (deltaD)
- net1 (neuroepithelial cell transforming 1)
- ackr3b (atypical chemokine receptor 3b)
- inppl1a (inositol polyphosphate phosphatase like 1a)
- ism1 (isthmin 1)
- lama1 (laminin subunit alpha 1)
- arf1 (ARF GTPase 1)
- dlx3b (distal-less homeobox 3b)
- sox9a (SRY-box transcription factor 9a)
- sec31a (SEC31 homolog A, COPII coat complex component)
- boc (BOC cell adhesion associated, oncogene regulated)
- sulf1 (sulfatase 1)
- dlx5a (distal-less homeobox 5a)
- sdc2 (syndecan 2)
- wls (Wnt ligand secretion mediator)
- serpinh1b (serpin peptidase inhibitor, clade H (heat shock protein 47), member 1b)
- akt2 (AKT serine/threonine kinase 2)
- creb3l2 (cAMP responsive element binding protein 3 like 2)
- fzd7a (frizzled class receptor 7a)
